Relations of Homo sapiens F9 in MSigDB transcription factor motif sets, through Pathway Commons

F9 has its expression controlled by CEBPA; CEBPB; FOXA1; STAT5A; STAT5B; STAT6.